RLF
Homo sapiens, miEAA, miRTarBase mature

microRNAs (11):
hsa-miR-17-5p hsa-miR-181a-5p hsa-miR-181b-5p hsa-miR-181c-5p hsa-miR-181d-5p hsa-miR-182-5p hsa-miR-26a-5p hsa-miR-26b-5p hsa-miR-375-3p hsa-miR-877-3p hsa-miR-96-5p
